# centrosome

Organism: Macaca mulatta
Source: Gene Ontology annotations
Aspect: cellular component
Evidence codes: IBA biological aspect of ancestor; IDA direct assay; IEA electronic annotation; ISS sequence or structural similarity

A structure comprised of a core structure (in most organisms, a pair of centrioles) and peripheral material from which a microtubule-based structure, such as a spindle apparatus, is organized. Centrosomes occur close to the nucleus during interphase in many eukaryotic cells, though in animal cells it changes continually during the cell-division cycle.

Genes annotated directly (9):
- AHI1 (Abelson helper integration site 1): located in, IEA; ISS
- DCAF1 (DDB1 and CUL4 associated factor 1): located in, IEA | is active in, IEA
- JTB (jumping translocation breakpoint): colocalizes with, IBA; IEA | located in, IEA
- KIR2DS4 (killer cell immunoglobulin like receptor, two Ig domains and short cytoplasmic tail 4): located in, ISS
- NDC80 (NDC80 kinetochore complex component): is active in, IEA | located in, IEA
- TP53 (tumor protein p53): located in, IEA; ISS
- TRIM69 (tripartite motif containing 69): located in, IEA | is active in, IEA
- TTC28 (tetratricopeptide repeat domain 28): located in, IDA PMID:23036704; IEA
- USP33 (ubiquitin specific peptidase 33): located in, IEA | part of, IEA

Genes annotated directly: located in, IEA (338):
DYNLL1, AXIN2, SKI, MECP2, CEP55, KLHL21, FBXL13, GIT1, TUBGCP3, TUBGCP4, DGKA, IFT56, GLI2, KIF15, MCPH1, CDK6, RAB8A, KATNAL1, CLIC4, TCHP, CDIP1, CALM2, RAB34, TCP1, TESK1,
KIFC3, NEIL1, MCRS1, SLF1, NDRG1, ATM, PSEN2, IFT52, GNAI2, DCLRE1B, MAPK1, RPGRIP1L, FAM110A, NEUROD4, NDN, HAUS4, MAP3K11, MKS1, CDK5RAP3, MASTL, CSNK1D, ACTR1A, UVRAG, RTRAF, IST1,
A0A1D5QH92, BICD2, HDAC6, TBCCD1, DDX3X, HMMR, TUBE1, PRKAR1A, UBXN2B, DYNC1I2, CHD3, LATS2, IFT88, CEP41, STT3A, POLR3H, ANKRD26, TUBG1, NFS1, MAP7D1, MPHOSPH9, CUL7, SCARF2, PRKACA, GEN1,
KIF3B, IFT22, ARL3, LIMK2, DHX9, CEP95, GSK3B, TEDC1, CHD4, PPP1R35, DZIP1, SKA1, LOC720054, RTTN, DCTN3, BBS1, BOD1, TUBGCP2, MLLT11, SCLT1, UBXN6, CUL3, RITA1, FSD1, CENPF,
CEP89, SSX2IP, RAB11FIP3, TOPBP1, PCLAF, CDK1, DYNLL2, ECPAS, CCT8, CEP162, RMDN1, CEP112, PSKH1, GNAI3, B9D2, MVB12A, IFT27, EFHC1, CTNNB1, IFT46, APC, TBC1D10B, OBSL1, TPGS1, CEP70,
PARD6A, PIBF1, RAB3IP, CALM3, ALPK1, HIGD1A, FLCN, CDC25B, NEK1, C2CD3, IFT54, RANBP1, CEP192, CCNF, CYLD, NEK7, KIFC1, RASSF7, IFT140, POC5, STIL, KIF13A, FAM161A, LOC693699, MYO18B,
RGCC, CLASP1, DCTN1, KAT2A, FEZ1, MKKS, SLC16A1, NUP93, CCDC61, KATNB1, CCDC81, SPDL1, POC1A, PLEKHA7, ATF5, PSEN1, LRRCC1, HNRNPU, CCDC85B, RAP1GAP2, TXNDC9, TWSG1, TAPT1, PPP2R5A, RABEP2,
LATS1, TEX12, ACTR1B, NUDT21, DYNC1H1, HAUS7, SLAIN2, WDR62, ERC1, DNM2, TUBGCP5, CDKL5, CDC20, ARL2, KIF20B, NEK8, CADPS2, MAP1S, TENT5C, HYLS1, NR3C1, KIF24, CDC27, FLII, RILPL2,
PRKACB, DTL, MARK4, SLC1A4, ENKD1, LZTS2, PPP1R42, CCT4, TUBGCP6, BIRC6, LRWD1, KIF25, CCDC8, HASPIN, CENATAC, CEP68, DYNC2LI1, NCKAP5L, KIFAP3, USP20, SCYL1, DCTN5, WRN, EEF1AKMT3, TTLL5,
BBS7, NUBP2, DCTN4, CCNB2, PDCD6IP, CETN3, PCNA, CRMP1, UXT, TBCD, PKHD1, FBXL7, VPS4B, BRCA2, NUP62, TRAF5, CCSAP, IFT57, ILK, CDK5RAP2, MAPRE1, TMEM67, STOX1, CCT5, SKA3,
FAM110B, DNAI1, DIAPH1, CEP72, IFT38, MAK, MAP2K1, SPAST, CCDC42, CALM1, FBF1, EXOC4, CEP350, PJA2, RABGAP1, PCGF5, NSFL1C, H2AX, CLASP2, BBS4, KIAA1217, RGS14, CKAP2, TTC39A, SIRT2,
CDC16, IFT74, RILPL1, NPHP4, CTDP1, FIGN, CCDC146, CDK2, PLK4, KAT2B, CCDC66, BICD1, MAP7D2, ODF1, ARL2BP, IQCB1, DDX11, CEP290, HAUS6, CCDC187, DCTN6, TEDC2, HAUS1, AUNIP, CC2D1A,
PRKAR2A, DYNC2I2, CCNB1, GNAI1, PRKAR2B, POC1B, KLHL22, HSF1, CSNK1A1, PPP4R3B, CFAP58, MAD1L1, BCL2L1, CEP76, DCAF12, KHDC3L, TTC8, KATNA1, SLMAP, CIB1, F6UKE7, CCDC22, PCNT, RAD18, MIB1,
WDR35, CNTRL, RRP7A, SNCG, MARCKS, PPP1R12A, SGO1, RPGR, KMT2E, CEP128, USP50, TMUB1, RASSF1

Genes annotated directly: is active in, IBA (26):
CROCC2 CEP170B A0A5F8A4L4 CEP250 A0A5F7ZSP5 IFT25 F7DC82 CALML3 TACC3 AURKB CCDC88C TACC1 A0A1D5QKR8 SAC3D1 DPCD GPATCH11 A0A5F8ANS3 CEP85L CDC14B A0A5F7ZDU3 KIF2C HOOK1 A0A1D5QZW7 CDC14C PLK5
FBXO31

Genes annotated directly: located in, IEA | is active in, IBA (30):
KIZ CEP85 CCDC88B HOOK3 PAFAH1B1 CEP57 NDE1 DYNLRB1 CKAP5 CEP120 AKAP9 TTC12 KIF2A NIN DYNLRB2 NEDD1 CEP20 SDCCAG8 LRRC45 NME7 CNTLN ALMS1 CCDC77 NDEL1 CCDC88A
CEP97 CCDC92 CETN2 CEP44 MZT2B

Genes annotated directly: is active in, IBA | located in, IEA (75):
AKNA, ALS2, ARHGEF10, AURKA, BRSK1, BRSK2, C9H10orf90, CCDC116, CCDC15, CCDC28B, CCDC38, CCP110, CDC14A, CEP126, CEP135, CEP152, CEP164, CEP170, CEP19, CEP295, CEP43, CEP57L1, CEP63, CEP78, CEP83,
CETN1, CFAP96, CKAP2L, CNTROB, CPAP, CROCC, CSPP1, DCTN2, DISC1, DYNC1LI1, DYNC1LI2, ENTR1, ESPL1, HAUS2, HAUS5, HAUS8, HEPACAM2, HOOK2, IFT20, IFT80, KIAA0586, KIF2B, LUZP1, MPLKIP, MZT1,
NEK2, NINL, NPM1, NUMA1, ODF2, ODF2L, OFD1, PLK1, PLK2, PLK3, PPP2R3C, ROCK2, SASS6, SPATC1, SPATC1L, SPICE1, SPMIP4, SSNA1, TUBD1, TUBG2, UNC119, WRAP73, XRCC2, ZFYVE19, ZFYVE26

Genes annotated directly: is active in, IEA (6):
- DTX4 (deltex E3 ubiquitin ligase 4)
- FBXO41 (F-box protein 41)
- MARCHF7 (membrane associated ring-CH-type finger 7)
- STK3 (serine/threonine kinase 3)
- TRIM32 (tripartite motif containing 32)
- USP9X (ubiquitin specific peptidase 9 X-linked)

Genes annotated directly: part of, IEA (4):
- GLE1 (GLE1 RNA export mediator)
- ITSN2 (intersectin 2)
- ORC2 (origin recognition complex subunit 2)
- ZNF365 (zinc finger protein 365)

Genes annotated directly: colocalizes with, IEA (15):
ABRAXAS2 ATP6V1D ATF4 CEP131 RELB CAMSAP3 MTUS2 RAB11A SNX10 DYNLT2B ATP6V0D1 CIRSR CAMSAP2 NEK9 CDC42

Genes annotated directly: located in, IEA | colocalizes with, IEA (7):
- ERCC6L2 (ERCC excision repair 6 like 2)
- PHF1 (PHD finger protein 1)
- RBBP6 (RB binding protein 6, ubiquitin ligase)
- PCM1 (pericentriolar material 1)
- NEK6 (NIMA related kinase 6)
- DYNC2I1 (dynein 2 intermediate chain 1)
- TRIP4 (thyroid hormone receptor interactor 4)

Further genes annotated to more specific terms (47):
- ALDOB (aldolase, fructose-bisphosphate B)
- BBS2 (Bardet-Biedl syndrome 2)
- BBS5 (Bardet-Biedl syndrome 5)
- BBS9 (Bardet-Biedl syndrome 9)
- CCDC112 (coiled-coil domain containing 112)
- CCDC14 (coiled-coil domain containing 14)
- CCDC18 (coiled-coil domain containing 18)
- CCDC57 (coiled-coil domain containing 57)
- CENPU (centromere protein U)
- CFAP263 (cilia and flagella associated protein 263)
- CSTPP1 (centriolar satellite-associated tubulin polyglutamylase complex regulator 1)
- DLGAP5 (DLG associated protein 5)
- DYRK3 (dual specificity tyrosine phosphorylation regulated kinase 3)
- EMD (emerin)
- EXOC7 (exocyst complex component 7)
- FAM184A (family with sequence similarity 184 member A)
- FLOT1 (flotillin 1)
- FNIP2 (folliculin interacting protein 2)
- KANSL1 (KAT8 regulatory NSL complex subunit 1)
- KIRREL2 (kirre like nephrin family adhesion molecule 2)
- KLHL41 (kelch like family member 41)
- KNSTRN (kinetochore localized astrin (SPAG5) binding protein)
- LCK (LCK proto-oncogene, Src family tyrosine kinase)
- LOC114669849
- LRRC49 (leucine rich repeat containing 49)
- MICALL1 (MICAL like 1)
- MISP (mitotic spindle positioning)
- NR0B1 (nuclear receptor subfamily 0 group B member 1)
- PATJ (PATJ crumbs cell polarity complex component)
- PAX2 (paired box 2)
- PIK3R5 (phosphoinositide-3-kinase regulatory subunit 5)
- PRKCQ (protein kinase C theta)
- PTPN20 (protein tyrosine phosphatase non-receptor type 20)
- RAC1 (Rac family small GTPase 1)
- SAXO6 (stabilizer of axonemal microtubules 6)
- SPAG5 (sperm associated antigen 5)
- SPAG9 (sperm associated antigen 9)
- SPOUT1 (SPOUT domain containing methyltransferase 1)
- TBC1D31 (TBC1 domain family member 31)
- TEX9 (testis expressed 9)
- TLN1 (talin 1)
- TMEM63A (transmembrane protein 63A)
- TNKS (tankyrase)
- TNKS2 (tankyrase 2)
- TRAPPC14 (trafficking protein particle complex subunit 14)
- TRAT1 (T cell receptor associated transmembrane adaptor 1)
- ZMYND10 (zinc finger MYND-type containing 10)

Identifier: GO:0005813
Parent terms: is a microtubule organizing center
Child terms with annotated genes: pericentriolar material (20); spindle pole centrosome (12); centriolar satellite (72)
